Organism: Homo sapiens
Source: CellMarker 2.0
Tissue: Meniscus
Condition: normal

Marker genes (3):
- COL1A1 (collagen type I alpha 1 chain): experiment (PMID 31871141)
- FGF7 (fibroblast growth factor 7): experiment (PMID 31871141)
- GTGF: experiment (PMID 31871141)

Cell type: Proliferative fibrochondrocyte, Meniscus
Papers: Single-cell RNA-seq analysis identifies meniscus progenitors and reveals the progression of meniscus degeneration. Annals of the rheumatic diseases 2019 (PMID 31871141)
